Organism: Rattus norvegicus
Source: Gene Ontology annotations
Aspect: biological process
Evidence codes: ISO sequence orthology; ISS sequence or structural similarity

Genes annotated directly (1):
- Syk (spleen associated tyrosine kinase): involved in, ISS; ISO

Further genes annotated to more specific terms (29):
Acp5 Agt Agtr1a Akt1 App Cd177 Clec7a Crp Cxcl1 Cyba Egfr Elavl1 F2rl1 Fpr2 Gnai2 Gnai3 Gstp1 Hvcn1 Il18 Itgam Itgb2 Mapt Nox1 Olr1 Pon3
Prkcd Sod1 Tgfb1 Tyrobp

GO term: regulation of superoxide anion generation
Any process that modulates the frequency, rate or extent of enzymatic generation of superoxide by a cell.
Identifier: GO:0032928
Synonyms: regulation of superoxide release
Parent terms: is a regulation of superoxide metabolic process
Regulates: regulates superoxide anion generation
Child terms with annotated genes: negative regulation of superoxide anion generation (4); positive regulation of superoxide anion generation (27)
